Organism: Mus musculus
Source: Alliance of Genome Resources disease annotations
Evidence codes: IEA electronic annotation

Associated genes (1):
- Pax2 (paired box 2): implicated via orthology, IEA based on PAX2 (Hsa)

Disease: focal segmental glomerulosclerosis 7
A focal segmental glomerulosclerosis that has material basis in an autosomal dominant mutation of the PAX2 gene on chromosome 10q24.31.
Identifier: DOID:0111132
Synonyms: FSGS7
Parent terms: is a autosomal dominant disease; is a focal segmental glomerulosclerosis
